Organism: Homo sapiens
Source: Harmonizome dataset DISEASES Text-mining Gene-Disease Association Evidence Scores
Set type: disease
Association: gene-disease associations from automated text-mining of biomedical literature
Measurement: association by text-mining

Genes (9):
- ERBB2 (erb-b2 receptor tyrosine kinase 2)
- MSLN (mesothelin)
- IGFBP2 (insulin like growth factor binding protein 2)
- STK11 (serine/threonine kinase 11)
- PGR (progesterone receptor)
- BRCA1 (BRCA1 DNA repair associated)
- PARP1 (poly(ADP-ribose) polymerase 1)
- ESR1 (estrogen receptor 1)
- EGFR (epidermal growth factor receptor)

Gene list: triple-receptor negative breast cancer
